Organism: Homo sapiens
Source: GenCC gene-disease validity submissions

Genes (1):
- ADAMTS18 (ADAM metallopeptidase with thrombospondin type 1 motif 18): definitive (autosomal recessive, ClinGen) PMID:21862674 PMID:23356391; strong (autosomal recessive, Labcorp Genetics (formerly Invitae)) PMID:22686506 PMID:23356391; supportive (autosomal recessive, Orphanet) PMID:23818446; definitive (autosomal recessive, G2P) PMID:22686506 PMID:23818446; 1 more

Disease: microcornea-myopic chorioretinal atrophy
Identifier: MONDO:0014195
